BMP2K (Homo sapiens): relations recorded in curated interaction databases

BMP2K interacts with ABL1 (BioGRID) [PMID 19380743]; ACAA1 (IntAct) [PMID 35452674]; ACTB (IntAct/BioGRID) [PMID 26496610]; AHCY (IntAct) [PMID 28877994]; ANLN (IntAct/BioGRID) [PMID 26496610]; AP1B1 (BioGRID) [PMID 33961781, 36736316]; AP2A1 (BioGRID) [PMID 36736316]; AP2A2 (BioGRID) [PMID 36736316]; AP2B1 (BioGRID) [PMID 33961781, 34079125, 35271311, 36736316]; AP2M1 (IntAct/BioGRID) [PMID 19380743, 26186194, 28514442, 33961781, 36736316]; AP2S1 (IntAct/BioGRID) [PMID 28514442, 33961781, 35271311, 36736316]; APEX1 (BioGRID) [PMID 28986522]; APOO (BioGRID) [PMID 32877691]; ARHGAP18 (BioGRID) [PMID 35271311]; ARL13B (BioGRID) [PMID 35844135]; ATG9A (BioGRID) [PMID 34369648]; BAAT (IntAct) [PMID 35452674]; BMI1 (IntAct) [PMID 34316702]; BMP3 (IntAct) [PMID 35452674]; C10orf88 (BioGRID) [PMID 33961781]; CAPZA2 (IntAct/BioGRID) [PMID 26496610]; CDK2 (IntAct/BioGRID) [PMID 26496610]; CLINT1 (IntAct/BioGRID) [PMID 28514442, 33961781, 35452674]; CLTA (BioGRID) [PMID 34079125, 35271311]; CLTB (IntAct/BioGRID) [PMID 26496610, 34079125].
BMP2K interacts with CLTC (IntAct/BioGRID) [PMID 26496610]; COL8A1 (BioGRID) [PMID 33961781]; CSAD (IntAct) [PMID 35452674]; CTTN (IntAct) [PMID 28877994]; DAB2 (BioGRID) [PMID 33961781]; DAZAP1 (IntAct) [PMID 35452674]; DBN1 (IntAct/BioGRID) [PMID 26496610]; DGCR6 (IntAct) [PMID 35452674]; DLD (IntAct) [PMID 35452674]; DNAJC6 (BioGRID) [PMID 33961781]; DYNLT3 (IntAct) [PMID 35452674]; EGLN3 (IntAct/BioGRID) [PMID 26972000]; EIF4E3 (IntAct) [PMID 35452674]; EPS15 (IntAct/BioGRID) [PMID 19380743]; ERP44 (BioGRID) [PMID 36736316]; ESR1 (IntAct/BioGRID) [PMID 31527615, 34591612]; ESR2 (BioGRID) [PMID 29509190]; FAM120A (IntAct) [PMID 35452674]; FGFR1 (IntAct/BioGRID) [PMID 35384245]; FHL2 (BioGRID) [PMID 33961781]; FLNA (IntAct/BioGRID) [PMID 26496610]; FN1 (IntAct/BioGRID) [PMID 19738201]; GAK (IntAct/BioGRID) [PMID 26496610]; GBA1 (IntAct/BioGRID) [PMID 26496610]; GJD3 (IntAct) [PMID 35452674].
BMP2K interacts with GTSE1 (IntAct/BioGRID) [PMID 26496610]; HBB (IntAct) [PMID 35452674]; HDAC2 (BioGRID) [PMID 30737378]; HLA-A (IntAct) [PMID 34591642]; HNF1A (BIND) [PMID 14988562]; HNF4A (BIND) [PMID 14988562]; HNRNPA2B1 (BioGRID) [PMID 35271311]; HSPA5 (BioGRID) [PMID 36736316]; INTS4 (IntAct/BioGRID) [PMID 28514442, 33961781]; IQGAP1 (IntAct/BioGRID) [PMID 26496610]; ISG15 (BioGRID) [PMID 33024031]; KDM5B (BioGRID) [PMID 19336002]; KIF14 (BioGRID) [PMID 31586073]; LAMTOR1 (BioGRID) [PMID 34079125]; LIMA1 (IntAct/BioGRID) [PMID 26496610]; LIMS1 (IntAct/BioGRID) [PMID 26186194, 28514442]; LYSMD3 (IntAct) [PMID 35452674]; LYZL4 (IntAct) [PMID 35452674]; MAN1C1 (IntAct) [PMID 35452674]; MAP7 (BioGRID) [PMID 33961781]; MBP (HPRD) [PMID 11500515]; MICB (IntAct/BioGRID) [PMID 30833792]; MTA1 (IntAct) [PMID 35452674]; MYH9 (IntAct/BioGRID) [PMID 26496610]; MYLIP (IntAct) [PMID 35452674].
BMP2K interacts with MYO18A (IntAct/BioGRID) [PMID 26496610]; MYO19 (IntAct/BioGRID) [PMID 26496610]; MYO6 (IntAct/BioGRID) [PMID 29467281]; NAA15 (IntAct) [PMID 35452674]; NAPA (IntAct) [PMID 28877994]; NAPG (IntAct) [PMID 28877994]; NDUFA12 (BioGRID) [PMID 36736316]; NECAB1 (IntAct) [PMID 35452674]; NECAP2 (BioGRID) [PMID 35271311]; NFKBIL1 (IntAct) [PMID 35452674]; NINL (BioGRID) [PMID 28718761]; NR2C2 (BioGRID) [PMID 30463901]; NRG2 (IntAct) [PMID 35452674]; NUMB (IntAct/BioGRID) [PMID 23211419, 36736316]; OCRL (IntAct) [PMID 25107275]; OXCT1 (IntAct/BioGRID) [PMID 30021884]; PDLIM7 (IntAct/BioGRID) [PMID 26496610]; PHGDH (IntAct) [PMID 28877994]; PICALM (IntAct/BioGRID) [PMID 26496610, 28514442, 33961781]; PKNOX2 (IntAct) [PMID 35452674]; PLEC (BioGRID) [PMID 36736316]; PLEKHA4 (BioGRID) [PMID 31091453]; PLEKHA7 (IntAct) [PMID 28877994]; PPP1CA (BioGRID) [PMID 36736316]; PPP1CB (IntAct/BioGRID) [PMID 26496610].
BMP2K interacts with PPP1CC (BioGRID) [PMID 36736316]; PPP1R2 (BioGRID) [PMID 36736316]; PPP1R2B (BioGRID) [PMID 36736316]; RABL2A (IntAct) [PMID 35452674]; RALBP1 (IntAct/BioGRID) [PMID 28514442, 33961781, 36736316]; REPS1 (IntAct/BioGRID) [PMID 28514442, 33961781, 36736316]; REPS2 (BioGRID) [PMID 36736316]; RNF166 (BioGRID) [PMID 33961781]; RNF4 (BioGRID) [PMID 29180619]; RNPS1 (BioGRID) [PMID 33961781]; RPN1 (IntAct) [PMID 28877994]; RPRD1B (IntAct) [PMID 28877994]; RPSA (IntAct) [PMID 28877994]; RRBP1 (IntAct) [PMID 28877994]; RSPRY1 (IntAct) [PMID 28877994]; RSRP1 (IntAct) [PMID 35452674]; RUNDC3A (IntAct/BioGRID) [PMID 28514442, 33961781, 35452674, 36736316]; SAFB (IntAct) [PMID 28877994]; SCGB1C1 (IntAct) [PMID 35452674]; SDC4 (IntAct) [PMID 28877994]; SEC13 (IntAct) [PMID 28877994]; SEC16A (IntAct/BioGRID) [PMID 26496610]; SEC23A (IntAct) [PMID 28877994]; SEC23B (IntAct) [PMID 28877994]; SEC24C (IntAct) [PMID 28877994].
BMP2K interacts with SEH1L (IntAct) [PMID 28877994]; SEMA7A (IntAct) [PMID 28877994]; SEPHS1 (IntAct) [PMID 28877994]; SEPTIN2 (IntAct) [PMID 28877994]; SEPTIN7 (IntAct) [PMID 28877994]; SERPINH1 (IntAct) [PMID 28877994]; SET (IntAct) [PMID 28877994]; SETD1A (IntAct) [PMID 28877994]; SF1 (IntAct) [PMID 28877994]; SFPQ (IntAct) [PMID 28877994]; SGF29 (IntAct) [PMID 28877994]; SGTA (IntAct) [PMID 28877994]; SH2D4A (IntAct) [PMID 35452674]; SH3GL1 (IntAct) [PMID 28877994]; SH3KBP1 (IntAct) [PMID 28877994]; SHISA3 (IntAct) [PMID 35452674]; SHKBP1 (IntAct) [PMID 28877994]; SIGLEC7 (IntAct) [PMID 35452674]; SIPA1L3 (IntAct) [PMID 28877994]; SIRT2 (IntAct) [PMID 35452674]; SLBP (IntAct) [PMID 28877994]; SLC25A41 (IntAct/BioGRID) [PMID 26186194, 28514442, 33961781]; SLURP1 (BioGRID) [PMID 33961781]; SMAP2 (BioGRID) [PMID 29395067]; SMN1 (IntAct) [PMID 28877994].
BMP2K interacts with SMN2 (IntAct) [PMID 28877994]; SMTN (IntAct) [PMID 28877994]; SNRNP70 (IntAct) [PMID 28877994]; SNW1 (IntAct) [PMID 28877994]; SNX9 (IntAct) [PMID 28877994]; SORBS1 (IntAct) [PMID 28877994]; SORBS2 (IntAct) [PMID 28877994]; SPINT1 (IntAct) [PMID 28877994]; SPTAN1 (IntAct) [PMID 28877994]; SPTBN1 (IntAct) [PMID 28877994]; SQSTM1 (IntAct) [PMID 28877994]; SRC (IntAct) [PMID 28877994]; SRRM2 (IntAct) [PMID 28877994]; SRRT (IntAct) [PMID 28877994]; SSR1 (IntAct) [PMID 28877994]; ST6GAL1 (IntAct) [PMID 35452674]; STAMBP (IntAct/BioGRID) [PMID 28514442, 33961781, 35452674]; STAMBPL1 (IntAct/BioGRID) [PMID 28514442, 33961781]; STAU1 (BioGRID) [PMID 36232890]; STOML2 (IntAct) [PMID 28877994]; STON2 (IntAct) [PMID 28877994]; STX6 (BioGRID) [PMID 34079125]; STX7 (BioGRID) [PMID 34079125]; STXBP6 (IntAct) [PMID 35452674]; SYNPO (IntAct/BioGRID) [PMID 26496610].
BMP2K interacts with TERF1 (BioGRID) [PMID 20811636]; TERF2 (BioGRID) [PMID 20811636]; TGOLN2 (IntAct/BioGRID) [PMID 29568061]; TRAPPC6B (IntAct) [PMID 35452674]; TRIM67 (BioGRID) [PMID 36215168]; UTP25 (BioGRID) [PMID 36736316]; VIRMA (BioGRID) [PMID 29507755]; WNK3 (IntAct/BioGRID) [PMID 32707033]; XPO1 (BioGRID) [PMID 26673895]; YTHDF2 (BioGRID) [PMID 29395067]; ZDHHC22 (IntAct) [PMID 35452674]; ZDHHC5 (IntAct) [PMID 31402609]; ZER1 (IntAct) [PMID 35452674]; ZNF468 (IntAct) [PMID 35452674]; ZNF585A (BioGRID) [PMID 26496610]; ZYX (BioGRID) [PMID 36736316].